meiotic sister chromatid cohesion
Caenorhabditis elegans, Gene Ontology annotations

The cell cycle process in which sister chromatids of a replicated chromosome are joined along the entire length of the chromosome during meiosis.

Identifier: GO:0051177
Parent terms: is a sister chromatid cohesion
Child terms with annotated genes: establishment of meiotic sister chromatid cohesion (1); maintenance of meiotic sister chromatid cohesion (3); meiotic sister chromatid cohesion, centromeric (4)
Aspect: biological process
Evidence codes: IBA biological aspect of ancestor; IMP mutant phenotype

Genes annotated directly (10):
- coh-3 (Rad21/Rec8-like protein C-terminal eukaryotic domain-containing protein): involved in, IMP PMID:19574299
- pptr-2 (Serine/threonine protein phosphatase 2A regulatory subunit): involved in, IBA
- scc-3 (Cohesin subunit scc-3): involved in, IMP PMID:14560015
- akir-1 (Akirin): involved in, IMP PMID:30563860
- rec-8 (Meiotic recombination protein rec-8): involved in, IMP PMID:19574299; IBA
- scc-2 (Nipped-B-like protein scc-2): involved in, IMP PMID:21856158
- ima-2 (Importin subunit alpha-2): involved in, IMP PMID:30563860
- tim-1 (Protein timeless homolog): involved in, IMP PMID:12827206
- evl-14 (Cnd1 domain-containing protein): involved in, IMP PMID:14560015
- coh-4 (Rad21/Rec8-like protein C-terminal eukaryotic domain-containing protein): involved in, IMP PMID:19574299

Further genes annotated to more specific terms (6):
bub-1, sep-1, san-1, lab-1, paa-1, ify-1
